# microtubule

Organism: Homo sapiens
Source: miEAA, miRPathDB GO Cellular component mature

microRNAs (12):
hsa-miR-193b-3p hsa-miR-3148 hsa-miR-103a-3p hsa-miR-192-5p hsa-miR-130a-3p hsa-miR-92a-3p hsa-miR-615-3p hsa-miR-19b-3p hsa-miR-16-5p hsa-miR-148a-3p hsa-miR-301a-3p hsa-miR-4475
